Organism: Sus scrofa
Source: Gene Ontology annotations
Aspect: biological process
Evidence codes: IEA electronic annotation

Genes annotated directly (1):
- HEMK2 (HemK methyltransferase 2, ETF1 glutamine and histone H4 lysine): involved in, IEA

GO term: arsonoacetate metabolic process
The chemical reactions and pathways involving arsonoacetate, a synthetic, organic compound containing a single arsenic atom. Arsonoacetate and other arsenic containing compounds are used in agricultural applications as animal feed additives, cotton defoliants and post-emergence grass herbicides.
Identifier: GO:0018872
Synonyms: arsonoacetate metabolism
Parent terms: is a xenobiotic metabolic process; is a carboxylic acid metabolic process
